20179162-Table3b
Homo sapiens, Harmonizome dataset GeneSigDB Published Gene Signatures

Study: PMID:20179162
Link: http://genesigdb.org/genesigdb/signaturedetail.jsp?signatureId=20179162-Table3b
Set type: PubMedID
Association: gene-PubMedID associations by PubMedID of publication reporting gene signature
Measurement: association by data aggregation

Genes (10):
ARHGDIB, CD99, DUSP6, GRHPR, H2BC12, HBG2, IGLL1, MAGEA3, NREP, PTMA
